Organism: Rattus norvegicus
Source: Gene Ontology annotations
Aspect: biological process
Evidence codes: ISO sequence orthology

Genes annotated directly (1):
- Dmd (dystrophin): acts upstream of or within, ISO

GO term: olfactory nerve structural organization
The process that contributes to the act of creating the structural organization of the oculomotor nerve. This process pertains to the physical shaping of a rudimentary structure. The olfactory nerve is a collection of sensory nerve rootlets that extend down from the olfactory bulb to the olfactory mucosa of the upper parts of the nasal cavity. This nerve conducts odor information to the brainstem.
Identifier: GO:0021629
Synonyms: olfactory nerve structural organisation
Parent terms: is a cranial nerve structural organization; part of olfactory nerve morphogenesis
